microRNA set: Brd4
Species: Mus musculus
Database: miEAA, miRTarBase mature

microRNAs (3):
- mmu-miR-129-5p
- mmu-miR-15a-5p
- mmu-miR-5101
